DEXPRAMIPEXOLE
Homo sapiens, Probes & Drugs

Targets (8):
- IL13 (interleukin 13): inhibitor
- DRD4 (dopamine receptor D4): biochemical pActivity 4.37
- DRD5 (dopamine receptor D5): biochemical pActivity 4.37
- IL4 (interleukin 4): inhibitor
- DRD1 (dopamine receptor D1): biochemical pActivity 4.37
- HRH2 (histamine receptor H2): biochemical pActivity 4.96; cellular pActivity 4.4
- DRD3 (dopamine receptor D3): biochemical pActivity 4.37
- DRD2 (dopamine receptor D2): biochemical pActivity 4.37
